microRNA set: WIPI2
Species: Homo sapiens
Database: miEAA, miRTarBase mature

microRNAs (29):
- hsa-let-7a-5p
- hsa-miR-103b
- hsa-miR-15a-5p
- hsa-miR-15b-5p
- hsa-miR-16-5p
- hsa-miR-195-5p
- hsa-miR-3611
- hsa-miR-376a-3p
- hsa-miR-376b-3p
- hsa-miR-3908
- hsa-miR-3909
- hsa-miR-424-5p
- hsa-miR-4524a-5p
- hsa-miR-4524b-5p
- hsa-miR-4676-5p
- hsa-miR-4677-3p
- hsa-miR-4679
- hsa-miR-4786-3p
- hsa-miR-497-5p
- hsa-miR-503-5p
- hsa-miR-505-5p
- hsa-miR-575
- hsa-miR-615-3p
- hsa-miR-646
- hsa-miR-6507-3p
- hsa-miR-6780a-3p
- hsa-miR-6838-5p
- hsa-miR-6852-3p
- hsa-miR-7843-3p
